# MYLK3 (myosin light chain kinase 3)

Organism: Homo sapiens
Source: KEA3, mentha library
Content: binding partners from mentha

Interacting proteins (6):
- ALB (albumin)
- HSP90AA1 (heat shock protein 90 alpha family class A member 1)
- HSP90AB1 (heat shock protein 90 alpha family class B member 1)
- MAPK12 (mitogen-activated protein kinase 12)
- MAPK14 (mitogen-activated protein kinase 14)
- OBSL1 (obscurin like cytoskeletal adaptor 1)
